Organism: Homo sapiens
Source: ChEA3 tissue library, pancreas
Content: genes co-expressed with the factor in samples of this tissue

Co-expressed genes (300):
MIGA1, USP38, DNAJC3, ZFYVE9, ECPAS, SELENOI, GOLM2, UBR3, SLC30A9, BPNT2, KLHDC10, SSR1, FEM1B, PDZD8, RANBP6, SMAD4, PJA2, NR3C2, UFL1, TMED7, SLC39A9, EFL1, SUCO, TMEM167B, IFT70A,
RAB3GAP1, GPRASP3, NECAP1, CDS2, CAPN7, FBXO3, MTMR6, IL6ST, ENPP4, SNX13, MID2, SEC24D, SLC25A46, PRRC1, MAGT1, ATMIN, SGMS2, FBXO21, PEG3, GPRASP2, TMEM106B, SEL1L, DCTN4, ARFGEF2, ANKEF1,
MFAP3, SLC31A1, XPR1, CLDN12, AFTPH, LPGAT1, EAF1, TEX2, LMAN1, CIPC, DHX40, COPB1, ATG2B, ARMCX5, CYP51A1, ZNF24, ZRANB1, SLC71A1, SAR1B, FITM2, ZYG11B, RNF180, ARCN1, BAG5, AP1G1,
COG3, EXOC8, CPD, NUDT12, WDR7, C6orf89, BLTP1, TMX4, TMED8, SYT4, DENND6A, SERINC1, ATP6V1A, FAM171B, ARPP19, SYT11, GFPT1, PIGA, UBE4A, FAM135B, GABRB3, DCAF10, MACO1, RNF6, BLTP3B,
KIF3B, ARL1, PRDM4, FBXL5, LMBRD2, SCARB2, STXBP5, FRS2, AFF4, ZBTB6, FBXO33, CLCN3, TMED10, UBL3, TMEM132D, AMIGO1, AKAP11, SRPRA, NCKAP1, THUMPD3, ZMYND11, SETD7, LEMD3, APPBP2, ZDHHC2,
GSR, TNKS, EIF4B, USO1, CPNE3, NDUFS1, NR1D2, VWA5A, PNMA8A, NAP1L2, PLPP6, LNPK, CSDE1, LZTFL1, POLR2B, SOCS7, SLC2A13, ZBTB41, RANBP2, IBTK, RRAGD, CCDC47, ZHX1, RAB3GAP2, MFSD6,
SOCS5, EDEM3, NRCAM, MSANTD4, NLGN1, TNKS2, ZC3H12C, PKD2, CCDC149, CYB561D1, ATP10D, PNMA2, PAFAH1B1, SCAMP1, LIG4, ENSA, MEI4, LONRF2, CPEB4, MGAT4A, PCDHAC2, STAM2, NAA30, PAM, ARHGAP12,
CLTC, TTBK2, SEC23B, SLC7A2, G3BP2, ARFGAP3, KLHL15, CHM, ARHGEF12, DMXL1, ATP6V1B2, PPP1CB, TBC1D9, ENPP2, PITRM1, BBS12, WDR47, ZNF510, SEC22B, SLC1A4, PLEKHM3, RPS6KA3, ZBED6, TNR, TRAPPC8,
APC, TMEM178B, CHUK, HSPA13, SLC9A6, SLC39A6, ASTN1, FMN2, FHIP2A, FNDC3A, GNS, GTF3C4, CMTR2, KCNB2, EPB41L5, LNPEP, SAMTOR, PPM1E, STX12, CLGN, BTBD3, SMAD5, BTRC, KIDINS220, TMEM200A,
UFM1, LONP2, SLC10A7, KCND3, PPM1L, COG6, CHRNB2, FAM8A1, ALG2, ZNF252P, TOM1L1, ABHD2, CSNK1G1, MMAA, GPRASP1, BCL2L13, NR3C1, SGPP1, TM9SF2, SOS2, HCFC2, KLHL11, SOCS6, STAT3, PCDHAC1,
TMED2, SLC23A2, RCAN3, NAP1L3, RGS22, MTMR3, KBTBD4, UBE2W, SYP, TAPT1, SNX19, TUNAR, CPE, NBEA, MAP3K2, RNF150, HOOK1, EPB41L4B, DNAJC6, GABARAPL1, CNTN5, RAB21, HIPK3, AK7, LINC02693,
ARFGEF3, RAB39B, RLIM, SAMD8, ZXDA, SLC9D1, GPR27, ELL2, MAP2, HMGCLL1, CYLD, SLC4A10, PPP1R15B, CYP2U1, RAPH1, NECTIN3, PEX5, ATRN, FAM47E-STBD1, PLEKHF2, MEGF9, NEXMIF, ZFP28, PRKAR1A, CPT2

Transcription factor: ATF6 (activating transcription factor 6)
